Organism: Sus scrofa
Source: Gene Ontology annotations
Aspect: biological process
Evidence codes: IEA electronic annotation

Genes annotated directly: involved in, IEA (8):
NKX2-5, CDH17, NFKBIZ, PITX2, TCF21, RIPK3, PCID2, ADAM17

GO term: spleen development
The process whose specific outcome is the progression of the spleen over time, from its formation to the mature structure. The spleen is a large vascular lymphatic organ composed of white and red pulp, involved both in hemopoietic and immune system functions.
Identifier: GO:0048536
Parent terms: is a hematopoietic or lymphoid organ development
